# receptor-mediated virion attachment to host cell

Organism: Escherichia coli K-12
Source: Gene Ontology annotations
Aspect: biological process
Evidence codes: IBA biological aspect of ancestor; IDA direct assay; IMP mutant phenotype

The process by which a virion attaches to a host cell by binding to a receptor on the host cell surface.

Genes annotated directly (2):
- nfrA (exopolysaccharide secretion system outer membrane protein NfrA): acts upstream of or within, IMP PMID:2670887 | involved in, IBA
- ompC (outer membrane porin C): involved in, IDA PMID:30463036

Further genes annotated to more specific terms (1):
- tonB (Ton complex subunit TonB)

Identifier: GO:0046813
Synonyms: virion attachment, binding of host cell surface receptor
Parent terms: is a virion attachment to host cell
Child terms with annotated genes: entry receptor-mediated virion attachment to host cell (1)
